Organism: Homo sapiens
Source: DSigDB
Evidence: text mining of abstracts

Genes named with it (6):
- APP (amyloid beta precursor protein): PMID 20981484, 21360301, 20555137, 24359498, 23585716
- BCL2 (BCL2 apoptosis regulator): PMID 21323905, 20600573, 22065207, 19915070, 22892822, 23681678
- BDNF-AS (BDNF antisense RNA): PMID 24213955, 20698822, 20043814, 20197647, 23739004, 23585716
- MAOA (monoamine oxidase A): PMID 21184613, 22426424, 21315497, 22436387, 22071524, 22065207
- MAOB (monoamine oxidase B): PMID 24190245, 21971007, 21971007, 21495068, 22547660, 24905523
- TRAPPC9 (trafficking protein particle complex subunit 9): PMID 23681678, 21075154, 20043814, 23585716, 24262165

Compound: rasagiline
